negative regulation of ribosome biogenesis
Xenopus tropicalis, Gene Ontology annotations

Any process that decreases the rate, frequency or extent of ribosome biogenesis. Ribosome biogenesis is the cellular process that results in the biosynthesis of constituent macromolecules, assembly, and arrangement of constituent parts of ribosome subunits.

Identifier: GO:0090071
Parent terms: is a negative regulation of cellular process; is a regulation of ribosome biogenesis
Regulates: negatively regulates ribosome biogenesis
Aspect: biological process
Evidence codes: IBA biological aspect of ancestor

Genes annotated directly (1):
- malsu1 (mitochondrial assembly of ribosomal large subunit 1): involved in, IBA
